Organism: Drosophila melanogaster
Source: FlyEnrichr library GO Biological Process 2018
Set type: genes annotated to a Gene Ontology biological process

Genes (54):
betaTub85D, bin, Btk, btl, cora, crb, CrebA, dia, dnt, drl, Drl-2, dsh, eya, eyg, fkh, fog, fz, fz2, gsb, Gyc76C, hkb, hry, if, jeb, LanB2,
lolal, mew, Mtl, pan, PH4alphaSG1, PH4alphaSG2, Pvf1, Pvf2, Pvf3, Pvr, Rac1, Rac2, raw, retn, Rho1, rib, Ser, shg, shi, sigmar, Src42A, Src64B, srp, tin, trh,
twi, Wnt4, Wnt5, zip

Gene set: gland morphogenesis (GO:0022612)
